regulation of vacuole organization
Bos taurus, Gene Ontology annotations

Any process that modulates the frequency, rate or extent of a process involved in the formation, arrangement of constituent parts, or disassembly of a vacuole.

Identifier: GO:0044088
Synonyms: regulation of vacuole organisation
Parent terms: is a regulation of organelle organization
Regulates: regulates vacuole organization
Child terms with annotated genes: positive regulation of vacuole organization (18); regulation of lysosome organization (10); regulation of autophagosome assembly (27)
Aspect: biological process
Evidence codes: ISS sequence or structural similarity

Genes annotated directly (1):
- MTM1 (myotubularin 1): involved in, ISS

Further genes annotated to more specific terms (35):
- ATG2A (autophagy related 2A)
- CHEK2 (checkpoint kinase 2)
- ELAPOR1 (endosome-lysosome associated apoptosis and autophagy regulator 1)
- FEZ1 (fasciculation and elongation protein zeta 1)
- FEZ2 (fasciculation and elongation protein zeta 2)
- FLCN (folliculin)
- FNIP1 (folliculin interacting protein 1)
- GABARAP (GABA type A receptor-associated protein)
- GRN (granulin precursor)
- IFT20 (intraflagellar transport 20)
- LAPTM4B (lysosomal protein transmembrane 4 beta)
- LRRK2 (leucine rich repeat kinase 2)
- LRSAM1 (leucine rich repeat and sterile alpha motif containing 1)
- MCOLN1 (mucolipin TRP cation channel 1)
- MTMR3 (myotubularin related protein 3)
- MTOR (mechanistic target of rapamycin kinase)
- PHF23 (PHD finger protein 23)
- PIKFYVE (phosphoinositide kinase, FYVE-type zinc finger containing)
- PIP4K2A (phosphatidylinositol-5-phosphate 4-kinase type 2 alpha)
- PIP4K2B (phosphatidylinositol-5-phosphate 4-kinase type 2 beta)
- PIP4K2C (phosphatidylinositol-5-phosphate 4-kinase type 2 gamma)
- PPP3CB (protein phosphatase 3 catalytic subunit beta)
- RAB3GAP1 (RAB3 GTPase activating protein catalytic subunit 1)
- RAB3GAP2 (RAB3 GTPase activating non-catalytic protein subunit 2)
- RNF5 (ring finger protein 5)
- SMCR8 (SMCR8-C9orf72 complex subunit)
- SNX4 (sorting nexin 4)
- SNX7 (sorting nexin 7)
- STING1 (stimulator of interferon response cGAMP interactor 1)
- TBC1D14 (TBC1 domain family member 14)
- TFEB (transcription factor EB)
- TMEM39A (transmembrane protein 39A)
- TRIM32 (tripartite motif containing 32)
- UBQLN2 (ubiquilin 2)
- WDR45 (WD repeat domain 45)
